Phenotype: short-term habituation phenotype
Species: Caenorhabditis elegans
Database: WormBase phenotype annotations
Description: Any variation in the decrease in a behavioral response to a repeated stimulus compared to control, over the short term. Short-term memory is memory that lasts for minutes to hours after the learning (training) event(s).
Identifier: WBPhenotype:0002600
Synonyms: short-term habituation abnormal; short-term habituation variant
Parent terms: is a habituation variant

Genes whose perturbation gives this phenotype (2):
- flp-14 (KHEYLRF-amide 4): (allele) WBPaper00062091
- frpr-19 (G-protein coupled receptors family 1 profile domain-containing protein): (allele) WBPaper00062091
